Gene list: hsa-miR-494
Species: Homo sapiens
Database: Harmonizome dataset TargetScan Predicted Conserved microRNA Targets
Description: microRNA 494. microRNAs (miRNAs) are short (20-24 nt) non-coding RNAs that are involved in post-transcriptional regulation of gene expression in multicellular organisms by affecting both the stability and translation of mRNAs. miRNAs are transcribed by RNA polymerase II as part of capped and polyadenylated primary transcripts (pri-miRNAs) that can be either protein-coding or non-coding. The primary transcript is cleaved by the Drosha ribonuclease III enzyme to produce an approximately 70-nt stem-loop precursor miRNA (pre-miRNA), which is further cleaved by the cytoplasmic Dicer ribonuclease to generate the mature miRNA and antisense miRNA star (miRNA*) products. The mature miRNA is incorporated into a RNA-induced silencing complex (RISC), which recognizes target mRNAs through imperfect base pairing with the miRNA and most commonly results in translational inhibition or destabilization of the target mRNA. The RefSeq represents the predicted microRNA stem-loop. [provided by RefSeq, Sep 2009] (NCBI Entrez Gene Database, 574452)
Link: http://www.targetscan.org/cgi-bin/targetscan/vert_70/targetscan.cgi?mirg=hsa-miR-494
Set type: microRNA
Association: target gene-microRNA associations predicted using conserved miRNA seed sequences
Measurement: association by computational motif search

Genes (569):
TSTD3P, UBP1, FGL2, AK5, NADK, NMNAT2, CBLL1, SCARB2, KLF11, SLC46A3, SEPTIN9, APLN, HIVEP1, PHOX2B, MYOF, TOR1AIP1, TACC2, YEATS2, TACC1, ZC3H7A, ACBD4, CPT1A, CYSTM1, COL6A6, CAST,
TMEM263, CFTR, SHROOM3, TMEM135, ARMCX2, MSANTD2, DNAJA2, GPNMB, PUS7L, ELF1, SLC35F5, DLGAP1, PTPN14, IRAK3, PPARGC1A, SLC26A3, CDKL2, GRIK3, PPFIA1, PGPEP1L, CAMK1, MACC1, RAB5A, SHISA2, ZRANB3,
SOCS6, BHLHE40, FHOD3, NHLH2, CKS1B, NOVA1, SUV39H2, UFL1, NEDD4L, WDR45B, ELP1, CLPTM1L, RBM4B, TMEM255A, BEND2, SRFBP1, TCEA2, NUTF2, GLI3, GULP1, OTUD3, ZNF207, WDR26, MAP4, PFDN4,
GLIS3, BACH1, TAOK3, STXBP5, FAM169A, LEFTY2, ATP8A2, PLEKHH1, HNRNPA3, H3-3A, TAC1, PPP2R2B, SRSF7, MORF4L2, ZDHHC20, NRG3, ZIC2, NNT, TNKS, GTF2E1, RWDD4, PRTG, SAP18, SMARCE1, RAB40B,
PDS5B, RBM39, PHF8, DCP1B, TLNRD1, NPR3, VASH2, PTPRB, DBX2, EN2, DSG2, GALNT2, IRF2BPL, BBC3, FGFR2, SRP9, MRPS23, HMGCS1, KCTD14, BRIP1, HLA-DQA1, GGNBP2, ZZZ3, LMX1A, WDR44,
CNR1, MSI1, LIF, ANKRD34C, FSTL5, CSNK1G1, SPRR2G, SHANK3, ADARB2, ACVR1C, STAC2, ZFHX3, SLC25A40, NOCT, PITX2, SLC1A2, FAM120A, RTKN2, CDS1, ZNF791, ADAMTSL3, LRP1B, MCC, ELOVL5, MBD5,
MYLIP, SCN11A, GPR158, ATP5MC2, LUM, EVI5, MMGT1, DBR1, CUL4A, DENND11, OSBPL6, ZNF396, P4HA1, SETD7, IL12B, DSCAML1, GALNT7, CEP57L1, C3orf62, ANKS1B, ZCCHC8, ZNF623, KIAA1549, CBS, ELF2,
FOXJ3, SAR1B, ARHGAP5, PPM1D, LAMP5, USP36, C1QTNF7, PBRM1, NANOS1, UBE2QL1, JUND, SUFU, MBD2, EMSY, ZFHX4, PLEKHA2, EFNA2, ILDR1, YAF2, PLA2G12B, ZNF281, SFSWAP, PPP1R21, SCD5, SLC39A1,
ZNF704, NPAS3, PITPNB, ZNF25, HTRA3, C8orf44-SGK3, SGK3, PTER, DHX33, NDUFC2, NPAS2, PARP8, TRERF1, NAALADL2, FBXO34, TCF7L2, GCA, ANAPC7, ATP10A, ARID4B, SEMA3A, NFIB, RAP1B, INHBB, SIRT3,
CCNT2, ROCK1, HHIP, SLC12A5, AGO3, C9, PLCB1, VPS26B, MEGF9, EIF5, GRIK2, SLC22A17, ZNF292, SERP1, ZBTB39, GDAP1, UBN1, MMD, CXCR5, CUL1, ING3, PTEN, BCAS1, EFNB2, IGF2BP1,
CCNY, ABR, ZMYM3, DPYSL3, COG3, PCSK1, NHSL3, THRAP3, ZBTB43, CHD1, ARCN1, ROBO2, APC, UNC45B, TMX3, CNTN3, ARHGAP26, C4orf33, BRD3, CACNA1C, ARHGEF17, NDUFC2-KCTD14, EIF1, DMWD, ATF3,
PRMT6, SS18L1, PPP2R5E, TMEM201, ENAH, PPFIA3, CLASP1, BCAN, NR2C2, ATXN1, B3GALT2, CYFIP2, RSPO4, UBN2, BCAP29, RAPH1, PRKCE, SOX7, SLC30A4, LRRC3, SLC44A5, SLC25A30, CPED1, EML4, LRTM2,
NEK7, LAPTM4A, HEPHL1, PTPN11, USP31, GPT2, DENND6A, IRS1, DLD, MEIS2, SZRD1, TBC1D8, DCP2, KRT85, LMO1, STAM, TAF4B, TBL1X, PPM1B, TCERG1L, GNAI3, SIPA1L3, ORAI3, NBEA, HIVEP2,
TSHZ2, TOR1A, SENP1, GABRA5, SHTN1, USB1, ADAM10, TCF20, SLC6A2, PNOC, SPTSSA, GOSR1, EPC2, DCAF7, TET3, H3-3B, HMGB3, PIK3R3, LCOR, GALNT1, CDK6, CELF2, UBFD1, DCLK1, LAMP2,
SH3PXD2A, GATAD2B, TBC1D4, MAB21L1, IGDCC4, IMPACT, TRAF3, DPYSL2, NAV2, TTC39C, SLC12A2, ERCC6L2, FBN1, LUC7L3, SLC38A2, RCAN2, SFXN1, TENM2, AMPD2, SIRT1, CD3G, CS, CAMK2D, SHC3, TNFSF15,
LUZP2, BAG2, FUT8, FZD2, CGGBP1, DIRAS2, PDGFRA, SGMS2, MAT2A, GRINA, ERO1B, AGFG1, WDR82, RASGRF1, MYT1L, MDGA2, PRKAB2, DISC1, ADCY6, LANCL2, TEX264, FOXJ2, TYRO3, LDB3, UBAP2L,
DCBLD2, TRAPPC10, TNFRSF9, JADE2, GREM2, PLEKHM3, DZIP3, LMO4, RAD23B, TM4SF1, STRIP2, ZFPM2, SORL1, VCPIP1, PARP16, INPP5B, CLOCK, KDM5C, WIPF1, ANKRD17, BDNF, SYNCRIP, NHERF2, INSYN2A, GPATCH8,
BMI1, COMMD3-BMI1, MIDEAS, GK5, NRIP3, CNBP, RORA, TMOD1, PTPRE, STX12, JUP, ARHGAP36, FOXA1, GOSR2, ZNF770, PKNOX1, CTNND2, FNIP1, LDLRAP1, USP27X, GK, ATP7A, IGSF1, RPRD1A, FGF7,
ADCY5, ENC1, TNRC6C, ARPP19, UBE2K, NSG2, CLUH, SP4, CREBZF, CTIF, SPEG, EGR3, MAF, EBF3, KPNA1, SLC7A2, SPATA2, ERLIN2, RTF1, ABHD2, OCLN, LRRC19, TBX5, AGPS, AGO1,
HSPA12A, ANKRD40, ARK2C, CRISPLD1, SSX2IP, CNNM3, CACNB2, CHMP1B, WDR37, BMPR2, DLG2, ARHGEF12, HS2ST1, XIAP, SPPL3, GDNF, MDM2, MTF1, POU2F1, BNC2, NCDN, KLF9, FGF9, PITPNM2, HAPSTR1,
CUL3, GUCA1B, SOBP, WNT5A, MGA, CAMTA2, TAOK1, ZC3H12B, NFAT5, CSRNP3, KCMF1, ATRX, RANBP10, AEBP2, SLC8A2, BCL2L11, FBXO33, WWC2, PAQR5, PIP4K2B, RAP2B, HLF, NACC2, PRICKLE2, PURB,
SYT6, CELF1, NAA15, IGF1R, LGALSL, LPP, RBBP4, DNAL1, F11R, GRK3, ENPP1, TANC2, ATXN3, ULK2, GFPT1, KLHL6, ONECUT2, SHANK2, NSD1, MTDH, TRPS1, LMNB2, SCN2B, MFAP3L, AFG2A,
ANKRD50, ESRRG, OPCML, DSEL, USF3, PRRC2B, ZNF793, GATC, PSD3, PHF24, LRP8, YIPF6, PRPF40A, SMAD9, C5orf24, ZFX, NEXMIF, MBNL3, CCND2
